SUDS3 (Homo sapiens): relations recorded in curated interaction databases

SUDS3 interacts with AR (BioGRID) [PMID 33640491]; ARID4A (BioGRID) [PMID 33961781, 35831314]; ARID4B (BioGRID) [PMID 12724404, 24981860, 35831314]; ARNT (BioGRID) [PMID 22981438]; ASH2L (BioGRID) [PMID 35831314]; AURKAIP1 (IntAct/BioGRID) [PMID 29568061]; BCL11A (BioGRID) [PMID 24981860]; BCL11B (BioGRID) [PMID 24981860]; BPTF (BioGRID) [PMID 24981860]; BRD4 (BioGRID) [PMID 32416067]; BRMS1 (IntAct/BioGRID) [PMID 14581478, 16919237]; BRMS1L (BioGRID) [PMID 24981860]; BRPF3 (BioGRID) [PMID 31753913]; C17orf49 (BioGRID) [PMID 24981860]; CDK2AP1 (BioGRID) [PMID 24981860]; CHAF1A (BioGRID) [PMID 24981860]; CHD3 (BioGRID) [PMID 24981860]; CHD4 (BioGRID) [PMID 24981860]; CHD5 (BioGRID) [PMID 24981860]; CIC (BioGRID) [PMID 29844126]; CSNK2A1 (IntAct/BioGRID) [PMID 22113938, 35271311]; CSNK2A2 (BioGRID) [PMID 35271311]; CSNK2B (BioGRID) [PMID 35271311]; CUL4B (BioGRID) [PMID 25189618]; DAXX (BioGRID) [PMID 33961781].
SUDS3 interacts with DDB1 (BioGRID) [PMID 25189618]; DKK2 (BioGRID) [PMID 33961781]; DYNLL2 (IntAct/BioGRID) [PMID 30021884]; EED (BioGRID) [PMID 24981860]; ELF2 (IntAct/BioGRID) [PMID 35140242]; EP300 (BioGRID) [PMID 33742100]; EZH2 (BioGRID) [PMID 24981860]; FBXO38 (BioGRID) [PMID 30804394]; FEV (IntAct/BioGRID) [PMID 35140242]; FHL2 (BioGRID) [PMID 33961781]; FOXK1 (IntAct/BioGRID) [PMID 25609649]; FOXK2 (IntAct/BioGRID) [PMID 25609649]; GATAD1 (BioGRID) [PMID 24981860, 26841866]; GATAD2A (BioGRID) [PMID 24981860]; GATAD2B (BioGRID) [PMID 24981860]; GOLGA2 (IntAct/BioGRID) [PMID 32296183]; GTF2F2 (BioGRID) [PMID 35831314]; GTF3C3 (BioGRID) [PMID 35831314]; H2AZ1 (BioGRID) [PMID 35271311]; H4C1 (BioGRID) [PMID 30804502]; H4C11 (BioGRID) [PMID 30804502]; H4C12 (BioGRID) [PMID 30804502]; H4C13 (BioGRID) [PMID 30804502]; H4C14 (BioGRID) [PMID 30804502]; H4C15 (BioGRID) [PMID 30804502].
SUDS3 interacts with H4C16 (BioGRID) [PMID 30804502]; H4C2 (BioGRID) [PMID 30804502]; H4C3 (BioGRID) [PMID 30804502]; H4C4 (BioGRID) [PMID 30804502]; H4C5 (BioGRID) [PMID 30804502]; H4C6 (BioGRID) [PMID 30804502]; H4C8 (BioGRID) [PMID 30804502]; H4C9 (BioGRID) [PMID 30804502]; HAT1 (BioGRID) [PMID 24981860]; HBP1 (BioGRID) [PMID 29911972]; HCFC1 (IntAct/BioGRID) [PMID 12670868, 35831314]; HDAC1 (IntAct/BioGRID/HPRD) [PMID 11909966, 12724404, 23752268, 26186194, 26496610, 26949739 and 4 more]; HDAC2 (IntAct/BioGRID) [PMID 12724404, 23752268, 24981860, 26949739, 35271311, 35831314]; HMGXB4 (BioGRID) [PMID 24981860]; HNF1B (IntAct/BioGRID) [PMID 35140242]; HSP90AA1 (BioGRID) [PMID 35831314]; HSPA4 (BioGRID) [PMID 35831314]; HSPA5 (BioGRID) [PMID 35831314]; HSPA8 (BioGRID) [PMID 35831314]; ING1 (BioGRID) [PMID 33961781]; ING2 (IntAct/BioGRID) [PMID 16387653, 28514442, 33961781]; KHDRBS1 (BioGRID) [PMID 35831314]; KLF10 (IntAct/BioGRID) [PMID 35140242]; KLF16 (IntAct/BioGRID) [PMID 35140242]; KLF8 (IntAct/BioGRID) [PMID 35140242].
SUDS3 interacts with KLF9 (IntAct/BioGRID) [PMID 35140242]; KPNA1 (BioGRID) [PMID 35831314]; LACC1 (IntAct/BioGRID) [PMID 26186194, 28514442, 33961781]; LDOC1 (IntAct/BioGRID) [PMID 32296183]; LHX3 (BioGRID) [PMID 33961781]; LIN37 (BioGRID) [PMID 24981860]; LIN9 (BioGRID) [PMID 24981860]; LMNB1 (BioGRID) [PMID 35271311]; LRRK2 (IntAct) [PMID 24947832]; MANF (IntAct/BioGRID) [PMID 30021884]; MAX (BioGRID) [PMID 33961781]; MBD2 (BioGRID) [PMID 24981860]; MBD3 (BioGRID) [PMID 24981860]; MDC1 (IntAct/BioGRID) [PMID 29656893]; MRPL22 (BioGRID) [PMID 24981860]; MST1R (IntAct/BioGRID) [PMID 35384245]; MTA1 (BioGRID) [PMID 24981860]; MTA2 (BioGRID) [PMID 24981860]; MTA3 (BioGRID) [PMID 24981860]; MTF2 (BioGRID) [PMID 24981860]; MXD1 (IntAct/BioGRID) [PMID 26186194, 28514442, 33961781]; MXD3 (IntAct/BioGRID) [PMID 28514442, 33961781]; MYBL2 (BioGRID) [PMID 24981860]; OGT (BioGRID) [PMID 35831314]; PAX7 (IntAct/BioGRID) [PMID 35140242].
SUDS3 interacts with PHF1 (BioGRID) [PMID 24981860]; PHF12 (BioGRID) [PMID 24981860]; PHF23 (IntAct/BioGRID) [PMID 28514442, 33961781]; PPP1R16B (IntAct/BioGRID) [PMID 28330616]; PPP2R2B (IntAct/BioGRID) [PMID 28330616]; PRKN (BioGRID) [PMID 35256949, 35509820]; PTEN (BioGRID) [PMID 31685992]; PWWP2A (BioGRID) [PMID 24981860]; RBBP4 (IntAct/BioGRID) [PMID 24981860, 33961781, 35271311, 35831314]; RBBP7 (IntAct/BioGRID) [PMID 26186194, 28514442, 33961781, 35831314]; RHOBTB1 (BioGRID) [PMID 31871319]; RHOBTB2 (BioGRID) [PMID 31871319]; RNF113A (BioGRID) [PMID 35819319]; RPS6KA2 (BioGRID) [PMID 31678930]; SAP130 (BioGRID) [PMID 12724404, 24981860, 35831314]; SAP18 (BioGRID) [PMID 35831314]; SAP30 (IntAct/BioGRID) [PMID 24981860, 26496610, 33961781, 35831314]; SHPRH (BioGRID) [PMID 24981860]; SIN3A (IntAct/BioGRID/HPRD) [PMID 11909966, 12724404, 24981860, 26186194, 28514442, 33283408 and 2 more]; SIN3B (IntAct/BioGRID/HPRD) [PMID 11909966, 24981860, 26186194, 28514442, 33961781]; SINHCAF (IntAct/BioGRID) [PMID 22865885, 28514442, 33961781]; SMARCA1 (BioGRID) [PMID 24981860]; SMARCA5 (BioGRID) [PMID 24981860]; SOX17 (IntAct/BioGRID) [PMID 35140242]; SP1 (BioGRID) [PMID 35831314].
SUDS3 interacts with SP7 (IntAct/BioGRID) [PMID 35140242]; SRPK1 (IntAct/BioGRID) [PMID 23602568]; SRSF7 (BioGRID) [PMID 35831314]; SUZ12 (BioGRID) [PMID 24981860]; TGIF2 (BioGRID) [PMID 33961781]; TGIF2LX (BioGRID) [PMID 33961781]; TIPARP (BioGRID) [PMID 35439318]; TLX3 (IntAct/BioGRID) [PMID 35140242]; USP17L2 (BioGRID) [PMID 21239494]; USP17L9P (BioGRID) [PMID 22662218]; WDR5 (BioGRID) [PMID 35831314]; ZCCHC10 (BioGRID) [PMID 33961781]; ZNF219 (BioGRID) [PMID 24981860]; ZNF296 (BioGRID) [PMID 24981860]; ZNF512B (BioGRID) [PMID 24981860]; ZNF704 (IntAct/BioGRID) [PMID 28514442, 33961781]; ZRANB1 (BioGRID) [PMID 35944360].
SUDS3 is in a complex with ARID4A (IntAct/CORUM) [PMID 11238380, 14559996, 14681455, 16387653, 20142042, 24189169 and 1 more]; ARID4B (IntAct/CORUM) [PMID 11238380, 12724404, 14559996, 14681455, 16449650, 20142042 and 2 more]; ASH2L (CORUM) [PMID 12670868]; BRMS1 (IntAct/CORUM) [PMID 11238380, 14559996, 14681455, 16387653, 20142042, 24189169 and 1 more]; BRMS1L (IntAct/CORUM) [PMID 11238380, 14559996, 14681455, 16387653, 20142042, 24189169 and 1 more]; HCFC1 (CORUM) [PMID 12670868]; HDAC1 (IntAct/CORUM) [PMID 11238380, 12670868, 12724404, 14559996, 14681455, 16387653 and 4 more]; HDAC2 (IntAct/CORUM) [PMID 11238380, 12670868, 12724404, 14559996, 14681455, 16387653 and 4 more]; HSP90AA1 (CORUM) [PMID 12670868]; HSPA4 (CORUM) [PMID 12670868]; HSPA5 (CORUM) [PMID 12670868]; HSPA8 (CORUM) [PMID 12670868]; ING1 (IntAct) [PMID 11238380, 14559996, 14681455, 20142042, 24189169, 33800128]; ING2 (IntAct/CORUM) [PMID 11238380, 14559996, 14681455, 16387653, 20142042, 24189169 and 1 more]; OGT (IntAct/CORUM) [PMID 11238380, 12670868, 14559996, 14681455, 20142042, 24189169 and 1 more]; RBBP4 (IntAct/CORUM) [PMID 11238380, 12670868, 12724404, 14559996, 14681455, 16387653 and 4 more]; RBBP7 (IntAct/CORUM) [PMID 11238380, 12670868, 12724404, 14559996, 14681455, 16387653 and 4 more]; SAP130 (IntAct/CORUM) [PMID 11238380, 12724404, 14559996, 14681455, 16387653, 16449650 and 3 more]; SAP18 (CORUM) [PMID 16449650]; SAP25 (CORUM) [PMID 16449650]; SAP30 (IntAct/CORUM) [PMID 11238380, 12670868, 12724404, 14559996, 14681455, 16387653 and 4 more]; SAP30L (IntAct) [PMID 11238380, 14559996, 14681455, 20142042, 24189169, 33800128]; SETD1A (CORUM) [PMID 12670868]; SIN3A (IntAct/CORUM) [PMID 11238380, 12670868, 12724404, 14559996, 14681455, 16387653 and 4 more]; SIN3B (IntAct/CORUM) [PMID 11238380, 12670868, 14559996, 14681455, 20142042, 24189169 and 1 more].
SUDS3 is in a complex with SINHCAF (IntAct) [PMID 11238380, 14559996, 14681455, 20142042, 24189169, 33800128]; SP1 (CORUM) [PMID 12670868]; TET1 (IntAct) [PMID 11238380, 14559996, 14681455, 20142042, 24189169, 33800128]; WDR5 (CORUM) [PMID 12670868].